cellular divalent inorganic cation homeostasis (GO:0072503)
Danio rerio, FishEnrichr library GO Biological Process 2018

Set type: genes annotated to a Gene Ontology biological process

Genes (50):
- atp13a1 (ATPase 13A1)
- atp13a3 (ATPase 13A3)
- atp2a1 (ATPase sarcoplasmic/endoplasmic reticulum Ca2+ transporting 1)
- atp2a1l (ATPase sarcoplasmic/endoplasmic reticulum Ca2+ transporting 1, like)
- atp2a2a (ATPase sarcoplasmic/endoplasmic reticulum Ca2+ transporting 2a)
- atp2a2b (ATPase sarcoplasmic/endoplasmic reticulum Ca2+ transporting 2b)
- atp2a3 (ATPase sarcoplasmic/endoplasmic reticulum Ca2+ transporting 3)
- atp2b1a (ATPase plasma membrane Ca2+ transporting 1a)
- atp2b1b (ATPase plasma membrane Ca2+ transporting 1b)
- atp2b2 (ATPase plasma membrane Ca2+ transporting 2)
- atp2b3a (ATPase plasma membrane Ca2+ transporting 3a)
- atp2b3b (ATPase plasma membrane Ca2+ transporting 3b)
- atp2b4 (ATPase plasma membrane Ca2+ transporting 4)
- atp2c1 (ATPase secretory pathway Ca2+ transporting 1)
- atp6v1aa (ATPase H+ transporting V1 subunit Aa)
- cav1 (caveolin 1)
- cax1 (cation/H+ exchanger protein 1)
- cax2 (cation/H+ exchanger protein 2)
- gprc6a (G protein-coupled receptor, class C, group 6, member A)
- homer1b (homer scaffold protein 1b)
- LOC571043
- mt2 (metallothionein 2)
- pth1r (parathyroid hormone 1 receptor)
- rgn (regucalcin)
- si:ch73-335m24
- si:dkey-28b4
- slc24a1 (solute carrier family 24 member 1)
- slc24a2b (solute carrier family 24 member 2b)
- slc24a3 (solute carrier family 24 member 3)
- slc24a4a (solute carrier family 24 member 4a)
- slc24a4b (solute carrier family 24 member 4b)
- slc24a5 (solute carrier family 24 member 5)
- slc30a9 (solute carrier family 30 member 9)
- slc39a10 (solute carrier family 39 member 10)
- slc39a13 (solute carrier family 39 member 13)
- slc39a14 (solute carrier family 39 member 14)
- slc39a4 (solute carrier family 39 member 4)
- slc39a5 (solute carrier family 39 member 5)
- slc39a6 (solute carrier family 39 member 6)
- slc39a7 (solute carrier family 39 member 7)
- slc39a8 (solute carrier family 39 member 8)
- slc8a1a (solute carrier family 8 member 1a)
- stc1l (stanniocalcin 1, like)
- stim1a (stromal interaction molecule 1a)
- stim1b (stromal interaction molecule 1b)
- stim2a (tromal interaction molecule 2a)
- stim2b (stromal interaction molecule 2b)
- tmem203 (transmembrane protein 203)
- trpv4 (transient receptor potential cation channel, subfamily V, member 4)
- wwox (WW domain containing oxidoreductase)
